Organism: Homo sapiens
Source: Probes & Drugs

Targets (7):
- FFP: biochemical pActivity 4.1
- FTL (ferritin light chain): biochemical pActivity 4.45
- GAA (alpha glucosidase): biochemical pActivity 4.4
- IDE (insulin degrading enzyme): cellular pActivity 5.57
- LMNA (lamin A/C): biochemical pActivity 4.45
- MAPT (microtubule associated protein tau): biochemical pActivity 4.85
- RORC (RAR related orphan receptor C): biochemical pActivity 4.45

Compound: PD232463
